Organism: Xenopus laevis
Source: Alliance of Genome Resources disease annotations
Evidence codes: IEA electronic annotation

Associated genes (2):
- dnm1.S (dynamin 1 S homeolog): implicated via orthology, IEA based on DNM1 (Hsa)
- dnm1.L (dynamin 1 L homeolog): implicated via orthology, IEA based on DNM1 (Hsa)

Disease: developmental and epileptic encephalopathy 31B
A developmental and epileptic encephalopathy characterized by early-onset epilepsy, generalized muscular hypotonia, visual impairment, and severe neurodevelopmental delay that has material basis in homozygous mutation in the DNM1 gene on chromosome 9q34.
Identifier: DOID:0070376
Synonyms: DEE31B; developmental and epileptic encephalopathy 31B, autosomal recessive
Parent terms: is a autosomal recessive disease; is a developmental and epileptic encephalopathy
